Relations of Homo sapiens CRHR1 in MSigDB transcription factor motif sets, through Pathway Commons

CRHR1 has its expression controlled by MAZ; PTF1A; SP1; VDR.